Chd8 (chromodomain helicase DNA binding protein 8)
Mus musculus, TFLink, small-scale evidence

Targets (5):
- Brca1 (breast cancer 1, early onset): chromatin immunoprecipitation assay, inferred by curator [GTRD, TRRUST]; PMID 29087512, 27924024, 16949368
- Myc (Myc proto-oncogene, bHLH transcription factor): chromatin immunoprecipitation assay, inferred by curator [GTRD, TRRUST]; PMID 29087512, 27924024, 16949368
- Stat3 (signal transducer and activator of transcription 3): chromatin immunoprecipitation assay, inferred by curator [GTRD, TRRUST]; PMID 29087512, 27924024, 16452319
- Tcf4 (transcription factor 4): chromatin immunoprecipitation assay, inferred by curator [GTRD, TRRUST]; PMID 29087512, 27924024, 16452319
- Tcf7l2 (transcription factor 7 like 2, T cell specific, HMG box): chromatin immunoprecipitation assay, inferred by curator [GTRD, TRRUST]; PMID 29087512, 27924024, 16452319
